# MAFB (MAF bZIP transcription factor B) (part 2 of 2)

Organism: Homo sapiens
Source: GTRD 20.06
Method: at least one ChIP-seq meta-cluster of the factor in the promoter, -1000 to +100 bp from the transcription start site

Bound genes, continued:
KIF2A, KIF5B, KIF9, KIFC1, KIFC3, KITLG, KLC1, KLC4, KLF3, KLF4, KLF5, KLF6, KLF7, KLHDC2, KLHL18, KLHL21, KLHL24, KLHL7, KLHL8, KLHL9, KLK10, KLK5, KLK8, KLLN, KMT2E,
KMT5B, KMT5C, KNTC1, KPNA1, KPNA4, KRABD2, KRAS, KRCC1, KRR1, KRT10, KRT10-AS1, KRT14, KRT16, KRT19, KRT5, KRT6A, KRT6B, KRT6C, KRT8, KRT8P12, L2HGDH, LACC1, LACTB2, LAMA2, LAMA3,
LAMC2, LAMP1, LAMTOR1, LAMTOR3, LANCL2, LAP3, LAPTM4A, LARP1B, LARP4, LARP4B, LARP4B-DT, LASP1, LATS1, LATS2, LAX1, LCDR, LDHA, LDLR, LDLRAP1, LEKR1, LEMD3, LENG1, LENG9, LEPR, LEPROT,
LETM1, LFNG, LGALS3, LGALSL, LGMN, LIAS, LIMA1, LIMK2, LIMS1, LIN52, LIN54, LIN7C, LINC00504, LINC00652, LINC00680, LINC00886, LINC00921, LINC01089, LINC01126, LINC01132, LINC01347, LINC01359, LINC01409, LINC01805, LINC01909,
LINC02541, LINC02613, LINC02614, LINC02709, LINC02722, LINC02777, LINC02846, LINC02901, LINC03011, LINC03125, LINC03143, LIPA, LIPG, LITAF, LITATS1, LLGL2, LLPH, LLPH-DT, LMF2, LMNA, LMO4, LMO7, LMTK2, LNC-LBCS, LNPK,
LNX2, LOC100506235, LOC100652758, LOC100996437, LOC101927143, LOC101927609, LOC101927702, LOC101928053, LOC101928893, LOC101929270, LOC105369885, LOC105370921, LOC105372165, LOC105372295, LOC105372430, LOC105372705, LOC105377329, LOC124900339, LOC124900430, LOC124902453, LOC124904154, LOC124904631, LOC124904634, LOC124904917, LOC127814295,
LOC388282, LOC646012, LOC730098, LOH12CR2, LPCAT1, LPIN1, LRATD1, LRATD2, LRCH3, LRCH4, LRIF1, LRP11, LRP2BP, LRP6, LRPAP1, LRPPRC, LRRC28, LRRC37A3, LRRC37A5P, LRRC40, LRRC41, LRRC57, LRRC58, LRRC8A, LRRFIP1,
LRRFIP2, LRSAM1, LTA4H, LTAP1, LUC7L3, LURAP1L, LURAP1L-AS1, LUZP1, LYPD3, LYPD6B, LYRM1, MACC1, MACF1, MAEA, MAF, MAFA, MAFB, MAFF, MAFG, MAGOHB, MAGT1, MAL2, MALAT1, MALL, MALSU1,
MALT1, MALT1-AS1, MAN1B1, MAN2B2, MANBAL, MAP1LC3B, MAP2, MAP2K1, MAP2K3, MAP2K4, MAP3K13, MAP3K14, MAP3K2, MAP3K6, MAP3K7CL, MAP3K8, MAP7D1, MAPK10, MAPK1IP1L, MAPK6, MAPK6-DT, MAPK8, MAPKAPK2, MAPRE1, MARCHF6,
MARCHF6-DT, MARCHF7, MARCKS, MARF1, MARK2, MARS1, MARVELD2, MARVELD3, MASCRNA, MAST4, MASTL, MAT2A, MATCAP2, MATR3, MAU2, MBD1, MBD2, MBD6, MBLAC2, MBNL1-AS1, MBNL2, MBOAT2, MBOAT7, MBP, MCF2L2,
MCL1, MCM5, MCM8-AS1, MCPH1, MCPH1-DT, MCRIP1, MCRIP2, MCRS1, MCTP1, MCU, MDC1, MDH2, MDM2, MDM4, ME1, MED12L, MED13L, MED20, MED22, MED25, MED26, MED29, MED4, MED9, MEGF6,
MEIS1, MEPCE, MET, METAP1D, METAP2, Metazoa_SRP, METRNL, METTL13, METTL15, METTL17, METTL25B, METTL26, METTL2B, METTL8, MEX3D, MFF, MFF-DT, MFSD11, MFSD2A, MGAT1, MGAT2, MGLL, MGME1, MGRN1, MIA3,
MIB1, MIB2, MICAL2, MICALL1, MICALL2, MICU2, MIDEAS, MIDN, MIEN1, MIF, MIGA2, MIIP, MINK1, MIR17HG, MIR181A2HG, MIR191, MIR203A, MIR203B, MIR205HG, MIR22HG, MIR3143, MIR3188, MIR3190, MIR31HG, MIR320A,
MIR3613, MIR3649, MIR3659HG, MIR3678, MIR3913-1, MIR4279, MIR4449, MIR4453HG, MIR4470, MIR4515, MIR4522, MIR4638, MIR4664, MIR4710, MIR4727, MIR4754, MIR4757, MIR5087, MIR5091, MIR5188, MIR5695, MIR5696, MIR6090, MIR7845, MIRLET7I,
MIRLET7IHG, MIS12, MISFA, MIX23, MKKS, MKNK2, MKRN1, MKRN2, MLF1, MLF1-DT, MLF2, MLXIP, MMADHC, MMP24OS, MMUT, MNT, MOB4, MOCS3, MORC2, MORC3, MORF4L1, MORF4L2, MORN1, MOSPD3, MPC2,
MPDU1, MPDU1-AS1, MPPE1, MPRIP, MPZL2, MPZL3, MRFAP1L2, MRM3, MRPL14, MRPL18, MRPL2, MRPL32, MRPL47, MRPL49, MRPL53, MRPL55, MRPS15, MRPS17, MRPS18B, MRPS25, MRPS6, MRPS7, MRRF, MSMO1, MST1R,
MT-TP, MT1E, MT1X, MTA2, MTCH1, MTCO3P12, MTCP1, MTF1, MTFMT, MTG1, MTHFD2, MTHFSD, MTMR10, MTMR12, MTND5P11, MTREX, MTRFR, MTURN, MUC15, MX1, MXD1, MYADM, MYC, MYH9, MYH9-DT,
MYL12-AS1, MYL12A, MYL12B, MYL6, MYL6B-AS1, MYLIP, MYNN, MYO10, MYO19, MYO1B, MYO1D, MYO1E, MYO6, MYO9A, N4BP1, NAA60, NAA80, NAB1, NABP1, NACA, NADK, NAGK, NALT1, NAMPT, NAMPT-AS1,
NANP, NANS, NAP1L1, NAPA, NARF, NARF-AS2, NASP, NAT10, NBEAL1, NBEAL2, NCAPG, NCAPH2, NCBP2, NCBP2AS2, NCBP3, NCKAP1, NCKAP5L, NCOA3, NCOA5, NCOA7, NCSTN, NDE1, NDEL1, NDFIP2, NDFIP2-AS1,
NDRG1, NDST2, NDUFA10, NDUFA12, NDUFA7, NDUFA9, NDUFAF1, NDUFAF3, NDUFAF5, NDUFAF6, NDUFB2, NDUFB3, NDUFB5, NDUFB9, NEAT1, NECTIN1, NECTIN2, NECTIN4, NEDD4L, NEGR1, NEK4, NEK7, NET1, NEU1, NFE2L2,
NFIB, NFKB2, NFKBIA, NFKBIZ, NFS1, NFYC, NHERF1, NHSL1, NIBAN2, NIPA2, NIPAL1, NIPBL, NIT1, NKIRAS1, NKIRAS2, NLRP1, NMD3, NME7, NMRAL2P, NMT1, NMT2, NOC4L, NOCT, NOD2, NOL10,
NOL11, NOLC1, NONO, NOP10, NOP53, NOP56, NOP58, NOP9, NOPCHAP1, NORAD, NOSIP, NOTCH1, NOTCH2, NOXO1, NPAS2, NPAT, NPC1, NPC2, NPEPPS, NPIPB2, NPL, NPLOC4, NPM1, NPRL3, NPTN,
NPW, NQO1, NQO1-DT, NQO2, NQO2-AS1, NR1D1, NR1D2, NR1H2, NR2C2, NR2F6, NR3C2, NR4A1, NR4A2, NR4A3, NRARP, NRAS, NRAV, NRBF2, NRBP1, NRDC, NREP, NRP2, NSD3, NSMCE1, NSMCE1-DT,
NSMCE2, NSMF, NSRP1, NSUN2, NT5C3A, NUAK2, NUBP1, NUCKS1, NUCLEOLIN, NUDCD2, NUDT4, NUDT8, NUF2, NUFIP2, NUMBL, NUP133, NUP153, NUP214, NUP50, NUP50-DT, NUP58, NUP88, NUP98, NUPR1, NUSAP1,
NUTF2, NUTM1, NXF1, NXT1, OAS2, OASL, OAT, OAZ1, OAZ2, ODC1, OFD1, OGDH, OGFRL1, OIP5, OIP5-AS1, OMA1, OPA1, OPN3, ORAI1, ORAI3, OSCP1, OSER1, OSER1-DT, OSMR, OTUB1,
OTUD5, OXCT1, OXSR1, P3H2, P3H2-AS1, P4HA1, P4HB, PA2G4, PABPC1, PABPC4, PABPN1, PACRG, PACRGL, PACSIN2, PAF1, PAFAH1B1, PAIP1, PAIP2, PAIP2B, PAK2, PALLD, PALMD, PALS1, PANK3, PAPOLA,
PAPSS1, PAQR3, PARAIL, PARN, PARP14, PARP2, PARP9, PART1, PASK, PATL1, PATL1-DT, PATL2, PAWR, PBLD, PBRM1, PBX1, PCBP1, PCBP1-AS1, PCBP2, PCF11, PCGF3-AS1, PCIF1, PCK2, PCM1, PCNP,
PCNX4, PCNX4-DT, PCSK9, PDAP1, PDCD10, PDCD6, PDCD6IP, PDE4C, PDE4D, PDE7A, PDGFB, PDHX, PDLIM1, PDLIM2, PDLIM5, PDLIM7, PDXDC1, PDZD2, PEA15, PEDS1, PEDS1-UBE2V1, PELI1, PER1, PER3, PERP,
PET100, PEX3, PFDN2, PFKFB2, PFKFB3, PFKFB3-AS1, PGAP2, PGK1, PGLS, PGLS-DT, PGRMC1, PHACTR4, PHAF1, PHB2, PHC2, PHF14, PHF20, PHF20L1, PHF5A, PHLDA1, PHLDA2, PHLDA3, PHLDB2, PIAS1, PIAS2,
PIBF1, PICALM, PIDD1, PIEZO1, PIGA, PIGF, PIGG, PIGL, PIGW, PIH1D1, PIK3R1, PIK3R2, PIM1, PIM2, PIM3, PIP4K2B, PIP4P1, PIP5K1A, PITHD1, PITRM1, PITX2, PJA2, PKIB, PKM, PKN2,
PKNOX1, PKP1, PLAA, PLAG1, PLAGL2, PLD1, PLD3, PLEC, PLEKHA1, PLEKHA8P1, PLEKHF2, PLEKHG5, PLEKHM1, PLEKHN1, PLEKHO2, PLGRKT, PLK2, PLK3, PLK4, PLS3, PLSCR1, PLXNA3, PMAIP1, PMEL, PMM1,
PMPCA, PMS2P4, PNCK, PNN, PNP, PNPLA4, PNPLA8, PNPT1, PNRC1, PNRC1-DT, PNRC2, POFUT1, POLD1, POLDIP2, POLDIP3, POLG, POLG-DT, POLG2, POLH, POLI, POLK, POLR1E, POLR1F, POLR2B, POLR2C,
POLR2L, POLR3D, POLR3G, POM121, POMGNT1, POMP, PON2, POP4, POR, POU2F3, POU3F1, PPAN, PPAN-P2RY11, PPARD, PPCDC, PPDPF, PPFIA1, PPFIBP1, PPIA, PPIF, PPIL4, PPM1A, PPM1B, PPM1L, PPOX,
PPP1CB, PPP1R10, PPP1R12A, PPP1R12C, PPP1R14C, PPP1R15A, PPP1R2, PPP1R21, PPP1R3C, PPP1R3E, PPP1R7, PPP1R8, PPP2CA, PPP2CB, PPP2R1A, PPP2R2A, PPP2R2D, PPP2R3B, PPP3CB-AS1, PPP4R2, PPP4R3A, PPP4R3B, PPP4R3B-DT, PPP6R3, PPRC1,
PPTC7, PRAG1, PRANCR, PRC1, PRCC, PRDM1, PRDM11, PRDM2, PRDM4, PRDX1, PRDX2, PRELID3B, PREP, PRIMPOL, PRKAB1, PRKAB1-AS1, PRKAG1, PRKCH, PRKN, PRMT1, PRMT2IP, PRMT3, PRMT5, PRMT5-DT, PRNP,
PROSER2, PRPF4, PRPF40A, PRPF40B, PRR5L, PRRC2A, PRRC2B, PRRC2C, PRRG2, PRRG4, PRRT3-AS1, PSAP, PSEN1, PSKH1, PSMA1, PSMA2, PSMA3, PSMA6, PSMA7, PSMB1, PSMC1, PSMC5, PSMC6, PSMD1, PSMD3,
PSMD7, PSMD7-DT, PSMD8, PSME4, PSORS1C1, PSPH, PTBP1, PTBP3, PTCD1, PTEN, PTGER4, PTGFRN, PTGS2, PTK2, PTK2B, PTMA, PTMS, PTP4A1, PTPN1, PTPN11, PTPN12, PTPN13, PTPN14, PTPN2, PTPN23,
PTPRA, PTPRG-AS1, PTPRK, PTRH2, PTS, PTTG1, PUF60, PUM1, PUM2, PURB, PURG, PUS7, PVT1, PWP1, PXDC1, PXN-AS1, PXT1, PYGB, PYGO2, PYM1, QRICH1, QRSL1, QSOX1, QTMAN, R3HDM2,
R3HDM2-DT, R3HDM4, RAB10, RAB11A, RAB11B-AS1, RAB11FIP1, RAB1A, RAB1B, RAB21, RAB22A, RAB27B, RAB2A, RAB30, RAB30-DT, RAB33B-AS1, RAB38, RAB5B, RAB5C, RAB5IF, RAB7A, RABGAP1, RABGAP1L, RABGEF1, RABGGTA, RABGGTB,
RABL3, RAC1, RACK1, RAD17, RAD21, RAD23A, RAD23B, RAD50, RAD52, RAD9B, RAET1G, RAF1, RAN, RANBP1, RANBP2, RANGAP1, RAP1B, RAP1GDS1, RAP2B, RAPGEF6, RAPGEFL1, RAPH1, RASA2, RASAL2, RASD1,
RASSF5, RB1, RB1-DT, RB1CC1, RBBP6, RBBP8, RBCK1, RBFA, RBFOX2, RBKS, RBM12, RBM12B, RBM12B-DT, RBM14, RBM14-RBM4, RBM15B, RBM18, RBM23, RBM25, RBM3, RBM34, RBM39, RBM4, RBM47, RBM7,
RBMX, RBPJ, RBX1, RC3H1, RC3H1-DT, RC3H2, RCAN1, RCC1, RCC1L, RCE1, RCOR1, RDH10, RDH11, RDH13, RECQL5, REEP4, REL, REL-DT, RELA, RELL1, RELL2, RELT, REPS1, RER1, RERE,
RESF1, RETSAT, REV3L, RF02164, RFT1, RFWD3, RFX2, RFX3, RGL2, RGS12, RGS2, RGS5, RHBDD1, RHBDD2, RHBDD3, RHOA, RHOB, RHOD, RHOF, RHOV, RIC1, RIF1, RIMOC1, RINT1, RIOK3,
RIPK1, RIPK2, RIPK4, RLF, RMP24, RN7SKP175, RN7SL2, RN7SL521P, RN7SL525P, RN7SL832P, RNA5SP155, RNASEH1, RNASEH1-DT, RNASEH2B, RNASEH2C, RND1, RND3, RNF103, RNF103-CHMP3, RNF11, RNF111, RNF13, RNF139, RNF139-DT, RNF14,
RNF141, RNF144B, RNF145, RNF149, RNF152, RNF168, RNF19A, RNF19B, RNF213, RNF217, RNF220, RNF225, RNF39, RNF43, RNFT2, RNH1, RNPS1, RNU1-1, RNU11, RNU12, RNU2-17P, RNU2-2, RNU2-63P, RNU4-2, RNU4ATAC,
RNU5A-1, RNU5A-8P, RNU5D-1, RNU5E-1, RNU5E-4P, RNU5E-6P, RNU5F-1, RNU6-117P, RNU6-2, RNU6-380P, RNU6-520P, RNU7-1, RNVU1-1, RNVU1-14, RNVU1-15, RNVU1-19, RNVU1-2, RNVU1-21, RNVU1-22, RNVU1-26, RNVU1-27, RNVU1-28, RNVU1-2A, RNVU1-3, RNVU1-34,
RNVU1-4, RNVU1-6, ROBO1, ROMO1, RORA, RORA-AS1, RPA2, RPA3, RPAIN, RPAP1, RPAP2, RPF2, RPL10, RPL10A, RPL11, RPL12, RPL13, RPL13A, RPL14, RPL15, RPL17, RPL17-C18orf32, RPL18, RPL18A, RPL19,
RPL21, RPL22, RPL22L1, RPL23, RPL23A, RPL24, RPL26, RPL27, RPL27A, RPL28, RPL29, RPL3, RPL30, RPL31, RPL32, RPL32P3, RPL34, RPL34-DT, RPL35, RPL35A, RPL36, RPL36A, RPL36A-HNRNPH2, RPL36AL, RPL37,
RPL37A, RPL37A-DT, RPL38, RPL39, RPL4, RPL41, RPL5, RPL6, RPL7, RPL7A, RPL8, RPL9, RPLP0, RPLP1, RPLP2, RPP14, RPP21, RPP25L, RPP38, RPP38-DT, RPPH1, RPS10, RPS10-NUDT3, RPS11, RPS12,
RPS13, RPS14, RPS15, RPS15A, RPS16, RPS17, RPS18, RPS19, RPS19BP1, RPS2, RPS20, RPS23, RPS24, RPS26, RPS27, RPS27A, RPS28, RPS3, RPS3A, RPS4X, RPS4Y1, RPS5, RPS6, RPS6KB1, RPS6KB2,
RPS7, RPS8, RPS9, RPSA, RRAGC, RRAGC-DT, RRAS, RRAS2, RRM1, RRP1B, RSBN1, RSL1D1, RSRC2, RSRP1, RTCA, RTL10, RTN3, RTN4, RTN4IP1, RUBCN, RXRA, S100A10, S100A11, S100A14, S100A16,
S100A2, S100A6, S100A8, SACK1B, SACK1E, SACK1G, SACK1H, SAE1, SAMD15, SAMD4B, SAMD8, SAP18, SAP30, SAP30-DT, SAP30BP, SAR1A, SARAF, SAT1, SAT1-DT, SAV1, SBDS, SBDSP1, SBNO1, SBNO1-AS1, SBSN,
SCAF4, SCAF8, SCAP, SCARB2, SCARNA2, SCFD1, SCLT1, SCLY, SCYL2, SDC1, SDC4, SDCBP, SDCBP2, SDCBP2-AS1, SDE2, SDF2, SDHC, SEC14L1, SEC22A, SEC23B, SEC24C, SEC31A, SEC61B, SEC61G, SEC61G-DT,
SEC62, SEC63, SECISBP2, SEH1L, SEL1L, SELENOK, SELENOP, SELENOS, SELENOT, SELENOW, SEMA3C, SENP2, SENP3, SENP5, SENP6, SENP8, SEPTIN10, SEPTIN11, SEPTIN2, SEPTIN7, SEPTIN7-DT, SEPTIN7P13, SEPTIN7P2, SEPTIN7P9, SEPTIN9,
SERBP1, SERF2, SERINC1, SERINC2, SERINC3, SERINC5, SERP1, SERPINB13, SERPINB2, SERPINB5, SERPINB7, SERPINB8, SERPINE1, SERPINE2, SERPINI1, SERTAD1, SERTAD2, SESN2, SESN3, SET, SETD3, SETD5, SF1, SF3A1, SF3B1,
SF3B4, SF3B5, SF3B6, SFN, SFPQ, SFR1, SFT2D3, SGK1, SGMS1, SGMS2, SGTA, SH2D3A, SH3BGRL3, SH3BP4, SH3RF2, SHPK, SHPRH, SIAE, SIAH1, SIK2, SIK3, SIKE1, SIL1, SINHCAF, SIRT1,
SIRT7, SKAP2, SKI, SKP1, SLAIN2, SLBP, SLC10A3, SLC11A2, SLC12A2, SLC12A2-DT, SLC12A6, SLC15A4, SLC16A1, SLC16A3, SLC1A5, SLC20A1, SLC20A2, SLC24A1, SLC25A12, SLC25A16, SLC25A25, SLC25A26, SLC25A28, SLC25A3, SLC25A33,
SLC25A36, SLC25A39, SLC25A4, SLC25A40, SLC25A44, SLC25A5, SLC25A5-AS1, SLC25A6, SLC26A2, SLC2A1, SLC2A1-DT, SLC2A3, SLC30A6, SLC30A6-DT, SLC31A2, SLC33A1, SLC35E1, SLC35F5, SLC35H1, SLC36A4, SLC38A1, SLC38A10, SLC38A2, SLC38A6, SLC39A10,
SLC39A14, SLC39A9, SLC3A2, SLC44A1, SLC44A2, SLC45A4, SLC4A7, SLC50A1, SLC52A2, SLC5A3, SLC67A2, SLC6A8, SLC71A1, SLC71A2, SLC75A1, SLC7A11, SLC7A5, SLC7A5P1, SLC7A8, SLC8B1, SLC9A1, SLC9B1, SLFN5, SLK, SLMAP,
SLPI, SLTM, SLU7, SLX4IP, SMAD2, SMAD3, SMARCC1, SMARCD3, SMC5, SMCHD1, SMG1P3, SMG5, SMIM19, SMTN, SMU1, SMURF1, SMURF2, SNAI1, SNAI2, SND1, SNHG1, SNHG11, SNHG12, SNHG15, SNHG17,
SNHG19, SNHG25, SNHG29, SNHG3, SNHG31, SNHG32, SNHG5, SNHG7, SNHG8, SNIP1, SNORA13, SNORA16A, SNORA21, SNORA24, SNORA26, SNORA50C, SNORA57, SNORA78, SNORD101, SNORD104, SNORD118, SNORD12C, SNORD13, SNORD15A, SNORD25,
SNORD26, SNORD27, SNORD3D, SNORD42B, SNORD43, SNORD45C, SNORD46, SNORD48, SNORD49A, SNORD54, SNORD55, SNORD58B, SNORD59A, SNORD60, SNORD84, SNORD95, SNRK, SNRNP70, SNRPA, SNRPB, SNRPB2, SNRPE, SNRPG, SNU13, SNX1,
SNX13, SNX19, SNX24, SNX29, SNX5, SNX8, SNX9, SOCS1, SOCS3, SOCS3-DT, SOCS4, SOD1, SOD2, SON, SOS2, SOWAHC, SOX15, SOX7, SOX9, SOX9-AS1, SP1, SP100, SPA17, SPACA6, SPAG9,
SPART, SPART-AS1, SPATA4, SPATA6, SPCS3, SPG11, SPHK2, SPIDR, SPINT1, SPINT2, SPNS1, SPOPL, SPPL3, SPRING1, SPRTN, SPRYD4, SPSB1, SPTAN1, SPTBN1, SPTLC1, SPTY2D1, SQOR, SQSTM1, SRA1, SRC,
SRCAP, SRD5A1, SRD5A3-AS1, SREBF2, SREK1, SREK1IP1, SRP72, SRPK2, SRRD, SRRM1, SRRM2, SRRM2-AS1, SRRT, SRSF1, SRSF10, SRSF11, SRSF2, SRSF3, SRSF4, SRSF5, SRSF6, SRSF7, SS18L1, SSBP2, SSBP3,
SSH1, SSU72, SSU72-AS1, ST3GAL1, ST6GALNAC5, ST6GALNAC6, ST7L, STAG2, STAG3L4, STAM, STAM-DT, STARD4, STARD5, STARD7, STAT1, STAT2, STAT4-AS1, STAU1, STEAP4, STIL, STIP1, STK17A, STK17B, STK24, STK26,
STK3, STK35, STK38, STK38L, STK40, STKLD1, STMP1, STRAP, STRN, STT3B, STX12, STX5, STX5-DT, STXBP3, STYXL1, SUB1, SUGP1, SUGT1, SUGT1-DT, SUGT1P3, SULT2B1, SUN1, SUPT5H, SUPT6H, SURF1,
SURF2, SURF4, SURF6, SUSD6, SVBP, SVIL, SWI5, SYAP1, SYCE2, SYNCRIP, SYNE2, SYNE4, SYNGAP1, SYNGR2, SYS1, SYS1-DBNDD2, SYTL1, SZRD1, TADA3, TAF12, TAF13, TAF15, TAF1B, TAF1D, TAF4,
TAF4B, TAF5, TAF5L, TAF7, TAF8, TAF9, TAFA2, TAGLN2, TANC1, TANK, TARBP1, TARDBP, TARS1, TASP1, TATDN1, TAX1BP1, TAX1BP1-AS1, TAX1BP3, TBC1D10A, TBC1D13, TBC1D14, TBC1D15, TBC1D22A, TBC1D23, TBCC,
TBCCD1, TBCD, TBCK, TBL2, TBX3, TCAIM, TCEA2, TCP1, TCP11L1, TCTA, TDRP, TEAD1, TECPR2, TECR, Telomerase-vert, TENT2, TENT4B, TENT5A, TENT5B, TENT5C-DT, TERC, TERF1, TERF2, TES, TESK2,
TEX10, TEX261, TEX30, TFAM, TFAP2A, TFCP2L1, TFDP1, TFE3, TFEB, TFRC, TGFA, TGFBR1, TGIF1, THADA, THAP2, THAP5, THAP7, THAP7-AS1, THAP9, THAP9-AS1, THBS1, THEM4, THOC1, THRAP3, THRB,
THUMPD2, THUMPD3-AS1, TIAM1, TICAM1, TIGAR, TIGD5, TIMM10B, TIMM17A, TIMM44, TIMP3, TINF2, TIPARP, TIPIN, TJP1, TK1, TK2, TKT, TLE1, TLE1-DT, TLE3, TLE4, TLN2, TLNRD1, TM2D1, TM2D2,
TM2D3, TM4SF1, TM4SF1-AS1, TM7SF2, TM9SF1, TM9SF3, TMA7, TMBIM1, TMBIM6, TMCC3, TMED5, TMED8, TMEM126A, TMEM127, TMEM138, TMEM141, TMEM147, TMEM147-AS1, TMEM154, TMEM165, TMEM179B, TMEM18, TMEM18-DT, TMEM182, TMEM183A,
TMEM187, TMEM198B, TMEM238, TMEM259, TMEM260, TMEM267, TMEM41A, TMEM42, TMEM43, TMEM50B, TMEM54, TMEM63B, TMEM65, TMEM69, TMEM70, TMEM79, TMEM80, TMEM87A, TMEM8B, TMEM95, TMEM9B, TMOD3, TMPOP2, TMSB10, TMSB4X,
TNFAIP1, TNFAIP3, TNFRSF10D, TNFRSF12A, TNFRSF21, TNFSF9, TNRC18, TNRC6B, TNRC6C, TNS4, TOB1, TOB1-AS1, TOB2, TOM1L1, TOM1L2, TOP1, TOP6BL, TOR1AIP1, TOR1AIP2, TOR3A, TP53BP2, TP53INP1, TP53RK, TP63, TPCN1,
TPD52L2, TPI1, TPM3, TPM4, TPMT, TPST2, TPT1, TRA2A, TRA2B, TRAF3IP2-AS1, TRAF4, TRAF7, TRAP1, TRAPPC10, TRAPPC2, TRAPPC3, TRCR1, TRIB1, TRIM13, TRIM25, TRIM26, TRIM28, TRIM29, TRIM38, TRIM39,
TRIM41, TRIM69, TRIP13, TRMO, TRMT10C, TRMT2A, TRMT44, TRMT5, TRMT61B, TRNP1, TRNT1, TSC1, TSC22D1, TSC22D2, TSC22D3, TSEN34, TSG101, TSPAN10, TSPAN14, TSPAN31, TSPAN4, TSPYL1, TSPYL2, TTC14, TTC14-DT,
TTC17, TTC23, TTC32, TTC41P, TTI2, TTLL12, TTPAL, TUBA1B, TUBA1C, TUBA4A, TUBAP10, TUBB2A, TUBB3, TUBB4B, TUBD1, TUBGCP2, TUBGCP5, TUFT1, TUT7, TWF1, TXN, TXNDC11, TXNL1, TXNL4B, TXNRD1,
TYW1, U2AF2, UACA, UAP1, UBA1, UBA52, UBAC2, UBAC2-AS1, UBALD1, UBALD2, UBAP1, UBAP2, UBAP2L, UBB, UBC, UBE2A, UBE2B, UBE2D3, UBE2F, UBE2F-SCLY, UBE2H, UBE2L3, UBE2L5, UBE2R2, UBE2S,
UBE2V2, UBE2W, UBE2Z, UBIAD1, UBL3, UBLCP1, UBOX5, UBP1, UBQLN2, UBR3, UBR4, UBR5, UEVLD, UFC1, UFL1, UGCG, UGDH, UGDH-AS1, UGP2, UGT1A6, ULBP3, ULK1, ULK2, UMAD1, UNC5B,
UPF2, UPP2, UQCC5, UQCRC2, UQCRFS1-DT, UQCRH, URB2, USE1, USF1, USF3, USO1, USP1, USP11, USP14, USP15, USP20, USP36, USP40, USP42, USP47, USP48, USP53, USP54, USP6NL-AS1, USP7,
USP8, USP9X, USPL1, UTP25, UTP4, UTP6, UTS2B, VAMP1, VAMP2, VAPB, VASN, VASP, VAV3, VCL, VCP, VCPKMT, VDAC2, VEGFA, VEZT, VMA12, VMP1, VPS18, VPS26C, VPS28, VPS29,
VPS36, VPS37A, VPS37B, VPS52, VPS72, VRK2, VSNL1, WARS2, WARS2-AS1, WASF2, WASHC4, WASHC5, WASL, WASL-DT, WBP11, WBP4, WDFY2, WDHD1, WDR1, WDR18, WDR37, WDR43, WDR45B, WDR47, WDR74,
WDR75, WDR81, WDR82, WEE1, WHAMM, WHR1, WIPI1, WIPI2, WNK1, WRN, WSB1, WTAP, WWP2, XAB2, XBP1, XKR9, XPC, XPNPEP1, XPO1, XPO5, XPO6, XPOT, XRN1, XRN2, YAP1,
YBX1, YBX3, YJU2B, YKT6, YME1L1, YOD1, YPEL5, YTHDC1, YTHDF2, YTHDF3, YWHAB, YWHAE, YWHAG, YWHAH, YWHAZ, YY1, Y_RNA, Z93241.1, Z93930.2, ZAR1L, ZBED11, ZBED5, ZBED5-AS1, ZBED6, ZBTB12,
ZBTB33, ZBTB35, ZBTB37, ZBTB4, ZBTB43, ZBTB48, ZBTB5, ZC3H11A, ZC3H12A, ZC3H15, ZC3H3, ZC3H4, ZC3H6, ZC3H8, ZCCHC2, ZCCHC4, ZCCHC7, ZCCHC8, ZCWPW1, ZDHHC4, ZFAND3, ZFAND5, ZFAS1, ZFC3H1, ZFP14,
ZFP36, ZFP36L1, ZFP36L2, ZFPL1, ZFTRAF1, ZFYVE27, ZHX3, ZKSCAN1, ZKSCAN2, ZKSCAN2-DT, ZMAT2, ZMYM1, ZMYM2, ZNF10, ZNF133, ZNF140, ZNF143, ZNF143-AS1, ZNF18, ZNF2, ZNF207, ZNF217, ZNF236-DT, ZNF248, ZNF254,
ZNF26, ZNF263, ZNF271P, ZNF274, ZNF277, ZNF3, ZNF326, ZNF335, ZNF337-AS1, ZNF354A, ZNF398, ZNF410, ZNF414, ZNF425, ZNF426, ZNF426-DT, ZNF446, ZNF460, ZNF460-AS1, ZNF484, ZNF487, ZNF506, ZNF511, ZNF511-PRAP1, ZNF514,
ZNF516, ZNF516-AS1, ZNF518A, ZNF543, ZNF562, ZNF574, ZNF580, ZNF581, ZNF584, ZNF589, ZNF598, ZNF606, ZNF606-AS1, ZNF611, ZNF621, ZNF627, ZNF628, ZNF644, ZNF669, ZNF687, ZNF687-AS1, ZNF7, ZNF701, ZNF703, ZNF706,
ZNF718, ZNF721, ZNF750, ZNF767P, ZNF778, ZNF778-DT, ZNF783, ZNF784, ZNF789, ZNF800, ZNF818P, ZNF830, ZNF891, ZNF91, ZNF92, ZNFX1, ZSCAN30, ZSCAN31, ZSCAN5A, ZSCAN5A-AS1, ZSWIM4, ZSWIM6, ZWILCH, ZZEF1
